# Abnormal Spermatid Morphology MP:0006380

Organism: Mus musculus
Source: Enrichr library MGI Mammalian Phenotype Level 4 2024
Set type: genes associated with a phenotype
Resource: http://www.informatics.jax.org/

Genes (146):
SGO2, Ewsr1, Sbf1, Sox8, Fshb, Fancm, Necab2, Sirt1, Cul4a, Kiss1r, Amph, Fbxo24, Rfx2, Tnp1, Cep63, Septin12, Mov10l1, Pth2, Camk4, Ghr, Hsd17b4, Map2, Ncoa2, Baz1a, Mns1,
Slc12a2, Sgpl1, Hook1, Chd5, Cib4, Agbl5, Spag4, Hspbp1, Pfn4, Herc2, Mcph1, Tbpl1, Lipe, PRDM7, Lrguk, Ggnbp2, Prss50, Agpat1, Orai1, Brme1, Fshr, Dnaja1, Kpna6, Cyp19a1, Kiss1,
Parp11, Rara, Oca2, Ehd4, Npepps, Arl2bp, Cetn1, Ip6k1, Spo11, Osbp2, Creb3l4, Katnb1, Gmnc, Ift56, Tdrd12, Ranbp9, Spast, Drc7, Neurl1a, Rsph1, Pafah1b2, Fancb, Tsc22d3, Dmrtc2, Ube2j1,
Bglap, Btbd18, Spdya, Ehd1, Adad2, Fads2, Kctd19, Acvr2a, Ddr2, Clip1, Dhh, Pafah1b1, Usp1, Tsks, Cadm1, Kdm4d, THUMPD3-AS1, Bscl2, Mkrn2, Brdt, Rbp4, Rbmxl2, Lama2, Meikin, Hip1,
Galnt3, Piwil1, Armc3, Atm, Insl3, Katnal1, Ppp1cc, Tulp2, Vrk1, Nf1, Cstf2t, Hipk4, Lztfl1, Prm2, Golga2, Ccdc42, Ube2b, Zmym3, Tmf1, Kdm3a, Krt19, Psme4, Rbm5, Spata22, Poc1b,
Map7, Csnk2a2, Acox1, Six5, Slc19a2, Brd7, Sgms1, Kcnj6, Hspa4, Arsa, Cnot7, CGB1, Gtf2a1, Sox30, Kcng4, Spmap2, Tasp1, Spata6, Tdrd1, Cfap65, Nme5
